Neuroendocrine cells, Prostate
Mus musculus, singleCellBase

Papers: Single-cell transcriptomics identifies a distinct luminal progenitor cell type in distal prostate invagination tips
Tissue: Prostate

Markers, PMID 32807988 (2):
Chga Syp
